Organism: Mus musculus
Source: Alliance of Genome Resources disease annotations
Evidence codes: IEA electronic annotation

Associated genes (4):
- Ednrb (endothelin receptor type B): implicated via orthology, IEA based on Ednrb (Rno)
- Il10 (interleukin 10): marker via orthology, IEA based on Il10 (Rno)
- Hfe (homeostatic iron regulator): implicated via orthology, IEA based on HFE (Hsa)
- Ptgs2 (prostaglandin-endoperoxide synthase 2): marker via orthology, IEA based on Ptgs2 (Rno)

Further genes annotated to more specific terms (152):
Abcb11, Abcb1a, Abcb1b, Abcb4, Abcb5, Abcc4, Actg2, Adrb1, Adrb2, Adrb3, Ager, AI182371, Bglap, Bglap2, Bglap3, Ccl11, Ccl12, Ccl17, Ccl2, Ccl4, Ccr3, Cd14, Cd40lg, Cftr, Chit1,
Chrm3, Clca1, Clcn2, Csf3r, Ctss, Cxcl1, Cxcl2, Cxcl3, Cxcl9, Cxcr3, Cyp1a1, Defb3, Defb4, Defb5, Defb6, Defb7, Defb8, Edem1, Edn1, Erbb3, Fas, Fasl, Fcgr2b, Fcgr3, Fgfr2,
Flna, Gc, Gclc, Gstm1, Gstm2, Gstm3, Gstm5, Gstm6, Gstt1, Gucy2c, H2-D1, H2-K1, H2-L, H2-Q1, H2-Q10, H2-Q2, H2-Q4, H2-Q6, H2-Q7, H2-Q8, H2-T23, Havcr2, Hbb-b1, Hbb-b2, Hbb-bh2,
Hbb-bs, Hbb-bt, Hc, Hmox1, Hspa1a, Hspd1, Igf1, Igfbp3, Il13, Il17a, Il18, Il18bp, Il1a, Il1b, Il1rn, Il6, Il9, Il9r, Ins1, Ins2, Kit, Lbp, Lep, Lmod1, Lta,
Mbl2, Mif, Mir155, Mmp9, Mpo, Muc1, Muc2, Muc5ac, Muc5b, Myh11, Myl9, Mylk, Nos1, Nos2, Nos3, Nup35, Plekhg6, Ppara, Prss2, Pten, Ptgdr2, Ptx3, Rrm2b, Scnn1a, Scnn1b,
Serpina3a, Serpina3b, Serpina3c, Serpina3f, Serpina3g, Serpina3i, Serpina3j, Serpina3k, Serpina3m, Serpina3n, Sftpa1, Sftpb, Sftpc, Sftpd, Sgo1, Slc26a9, Slc6a14, Slc9a3, Spry2, Tgfb1, Timp1, Tlr4, Tlr5, Tlr9, Tlx2,
Tnf, Tnfrsf1a

Disease: intestinal obstruction
Any impairment, arrest, or reversal of the normal flow of INTESTINAL CONTENTS toward the ANAL CANAL.
Identifier: DOID:8437
Synonyms: intestinal obstructions
Parent terms: is a intestinal disease
Child terms with annotated genes: cystic fibrosis (137); ileus (21); intestinal volvulus (1)
